# plasma membrane tubulation

Organism: Candida albicans SC5314
Source: Gene Ontology annotations
Aspect: biological process
Evidence codes: IBA biological aspect of ancestor

A membrane tubulation process occurring in a plasma membrane.

Genes annotated directly: involved in, IBA (5):
RVS167, CAALFM_C207640WA, CAALFM_C108840WA, RVS161, RVS162

Identifier: GO:0097320
Parent terms: is a plasma membrane organization
